# PMC4231109-pone.0113105.s001.xls-UP And DOWNREGULATED GENES-SIMA DOWNREGULATED

Organism: Homo sapiens
Source: Enrichr library Rummagene signatures
Set type: gene sets mined from supplementary tables of open-access papers
Resource: https://rummagene.com/

Labelled up (456):
ABCA1, ABHD1, ACBD5, ACSL5, ACVRL1, ADAM23, ADAMTS1, ADAMTS2, ADAMTS3, ADAMTSL1, ADAMTSL4, ADGRG2, ADORA2B, AHNAK, AJUBA, AKAP12, ALLC, AMHR2, AMOT, ANGPT1, ANGPTL6, ANKRD34A, APBA1, APH1A, APOE,
AQP3, ARHGAP6, ARHGEF26, ARHGEF6, ARSK, ART5, ASTN2, ATOH8, ATP7A, B4GALT6, BAMBI, BBS9, BCAR3, BDH2, BEND4, BHLHE41, BLVRB, BMF, BMPR1B, BST2, C1QL4, C1R, CABCOCO1, CACNA1G, CACNA2D2,
CARMIL1, CASQ1, CATSPERZ, CBLN2, CCDC74A, CCDC74B, CCDC88B, CCDC9B, CD177, CD248, CD9, CDC14B, CDC14C, CDH4, CHGB, CHRFAM7A, CHRM1, CHRNA7, CHST15, CHST3, CLMN, CLPB, CLXN, CMPK2, CNIH3,
CNN1, CNN2, CNTFR, CNTLN, COL4A2, COL5A1, COL6A2, COL9A3, COLEC12, COPZ2, COX8C, CPED1, CPPED1, CPT1A, CRABP2, CRLF1, CRYGC, CSDC2, CSRP1, CTSC, CTSH, CTSL, CTSV, CUX2, CXCL16,
CYB561, CYBRD1, DAAM2, DBP, DEFB131A, DEFB131B, DEPTOR, DHRS2, DHRS3, DLC1, DLG2, DLX4, DNAJC22, DOK4, DPYD, DRC1, DRC7, DUSP2, EDNRA, EEPD1, EFNB1, EGLN3, EHD2, ELOVL7, EMB,
EML5, ENHO, ENOX1, EPAS1, EPB41, ETS1, EVC, EXPH5, FAM114A1, FAM167A, FAM43B, FAXDC2, FBXO4, FGF1, FGFR2, FGFR3, FGL1, FKTN, FLNC, FLT3LG, FOSB, FOXE3, FRAS1, FRY, FRZB,
FUT1, FZD4, FZD8, GABARAPL1, GABARAPL3, GALNT6, GALR2, GAP43, GCHFR, GEM, GFRA2, GLI1, GLIPR2, GLIS1, GMFG, GNG11, GPER1, GPM6B, GPR155, GPR22, GPR68, GREM2, GRIA3, H2AC25, H2AC4,
H2AC8, H2BC13, H2BC18, HACD2, HAND1, HEATR5A, HEG1, HELB, HES1, HGF, HIVEP1, HMGCLL1, HNMT, HOGA1, HOXA5, HOXC5, HOXD1, HPCAL4, HR, HS3ST5, HSBP1L1, HSDL2, HTR2B, HTR4, ID1,
ID2, ID3, IER3, IL11RA, IL13RA2, IL20RA, IQSEC2, ITGB3, ITPR1, KCNK1, KCNK4, KCNMA1, KCNQ3, KCNT1, KCTD16, KDELR3, KIF26B, KITLG, KLF9, KLHDC7B, KLHL5, KRT19, KRT32, KRT80, KRT83,
LAMC1, LAYN, LDHD, LDLRAD4, LGALS3BP, LGR5, LIMCH1, LKAAEAR1, LMO1, LPAR1, LPCAT2, LRRN3, LSR, LUM, LURAP1L, LYN, MAB21L1, MAP3K5, MAP7, MCHR1, MED20, MELTF, METRNL, MICAL2, MID1,
MITF, MLKL, MMP2, MRC2, MSL3, MSX2, MTUS1, MTUS2, MXRA8, MYCL, MYCLP1, MYH15, NACC2, NAV2, NCAM2, NDNF, NEDD9, NEK1, NFIA, NHLRC4, NIPAL2, NIPAL3, NLRX1, NOX4, NPB,
NPHP3, NPL, NPR1, NPW, NPY, NPY2R, NRTN, NTNG1, NTS, OAF, OAS3, OASL, ODAM, OLFML2A, OPRM1, OR4C15, OSR2, P2RY6, PABPC4L, PAG1, PAPPA, PCDH20, PCGF1, PCGF5, PDE4A,
PDE8B, PDLIM2, PDLIM5, PERM1, PI15, PIEZO1, PLAT, PLCB1, PLCE1, PLPP4, PLPPR4, PLXNA4, POPDC2, PPARG, PPEF1, PPP1R13B, PRIMA1, PRKCH, PRLHR, PROCR, PROSER2, PRPH, PRRX2, PRSS12, PRXL2C,
PSTPIP2, PTAR1, PTGER2, PTPRB, PTPRE, PTPRH, PTPRN, PTPRR, PTPRU, PYGL, QKI, RAB20, RAB31, RB1CC1, RCN3, RD3, RDH10, RET, RGS16, RGS4, RGS5, RHBG, RIMS1, RIPOR3, RPH3A,
RSAD2, S100A3, S100A4, S100B, SAMD11, SCARF2, SCGN, SCN2A, SDC3, SDC4, SEMA5A, SGSM1, SH3BGRL3, SHISA3, SIRT4, SLC10A4, SLC2A12, SLC31A2, SLC34A3, SLC35F3, SLC4A2, SLC52A1, SLC52A2, SLC6A15, SLC7A11,
SLC8A3, SLITRK6, SMAD6, SMAD7, SMAD9, SMARCA2, SNAI1, SNAI2, SNX7, SOCS3, SOHLH1, SORCS1, SOX2, SOX5, SOX6, SPATA4, SSPN, STAC, STAT6, STING1, STK3, STX3, SULT1C3, SULT1C4, SUSD5,
SYN2, SYNE3, SYNGR1, SYTL2, SYTL4, TAFA5, TAL2, TBX1, TBX3, TESC, TFPI2, TFRC, TGFB1, TGFBI, TGIF1, THSD4, TJP2, TLX2, TMC6, TMEM102, TMEM108, TMEM119, TMEM171, TMEM200B, TMEM38B,
TMIE, TMOD1, TNFRSF14, TNFSF12, TNFSF12-TNFSF13, TNS2, TRIM6, TRIM7, TTC8, TYRO3, UBE2QL1, UNC5B, UNC93B1, USP28, VEGFA, VIM, VIP, VIPR2, VLDLR, VSIG10L, WDR74, XAF1, ZAR1, ZC3H12B, ZFP36,
ZG16B, ZMYND12, ZNF217, ZNF316, ZNF536, ZNF541

Study: PMC4231109
